TG(22:0/16:1(9Z)/18:4(6Z,9Z,12Z,15Z))
Homo sapiens, Harmonizome dataset HMDB Metabolites of Enzymes

Link: http://www.hmdb.ca/metabolites/HMDB46475
Set type: metabolite
Association: protein-metabolite associations by manual literature curation
Measurement: association by literature curation

Genes (34):
- APOA1 (apolipoprotein A1)
- APOA4 (apolipoprotein A4)
- APOA5 (apolipoprotein A5)
- APOB (apolipoprotein B)
- APOC3 (apolipoprotein C3)
- APOE (apolipoprotein E)
- CD36 (CD36 molecule (CD36 blood group))
- CEL (carboxyl ester lipase)
- CES1 (carboxylesterase 1)
- CETP (cholesteryl ester transfer protein)
- CPT1A (carnitine palmitoyltransferase 1A)
- CPT1B (carnitine palmitoyltransferase 1B)
- CPT2 (carnitine palmitoyltransferase 2)
- DGAT1 (diacylglycerol O-acyltransferase 1)
- DGAT2 (diacylglycerol O-acyltransferase 2)
- LIPA (lipase A, lysosomal acid type)
- LIPC (lipase C, hepatic type)
- LIPE (lipase E, hormone sensitive type)
- LIPF (lipase F, gastric type)
- LIPG (lipase G, endothelial type)
- LPL (lipoprotein lipase)
- MGLL (monoglyceride lipase)
- MOGAT1 (monoacylglycerol O-acyltransferase 1)
- MOGAT2 (monoacylglycerol O-acyltransferase 2)
- MOGAT3 (monoacylglycerol O-acyltransferase 3)
- MTTP (microsomal triglyceride transfer protein)
- P4HB (prolyl 4-hydroxylase subunit beta)
- PLB1 (phospholipase B1)
- PNLIP (pancreatic lipase)
- PNLIPRP1 (pancreatic lipase related protein 1)
- PNLIPRP2 (pancreatic lipase related protein 2 (gene/pseudogene))
- PNPLA3 (patatin like domain 3, 1-acylglycerol-3-phosphate O-acyltransferase)
- PNPLA4 (patatin like domain 4, phospholipase and triacylglycerol lipase)
- SLC27A1 (solute carrier family 27 member 1)
